Alzheimer's disease
Homo sapiens, Harmonizome dataset GWAS Catalog SNP-Phenotype Associations

A tauopathy that results in progressive memory loss, impaired thinking, disorientation, and changes in personality and mood starting and leads in advanced cases to a profound decline in cognitive and physical functioning and is marked histologically by the degeneration of brain neurons especially in the cerebral cortex and by the presence of neurofibrillary tangles and plaques containing beta-amyloid. It is characterized by memory lapses, confusion, emotional instability and progressive loss of mental ability. (Human Disease Ontology, DOID_10652)

Link: https://www.ebi.ac.uk/gwas/search?query=Alzheimer's disease
Set type: phenotype
Association: gene-phenotype associations by manual GWAS curation
Measurement: genetic association by data aggregation from genome-wide association and other genetic association studies

Genes (33):
TOMM40 APOC1 ABCA7 MS4A6A CR1 NECTIN2 TREM2 CLU PICALM BMPER PCDH11X PPP1R3B VSNL1 SLC8A1-AS1 MMP12 BIN1 MS4A3 LOC101927587 RELN SLC4A1AP LRAT STK24 ZNF320 LINC03122 RNF6
CD33 POLN LOC102724399 PROX1-AS1 STK11 DIP2C MPP7 CNTNAP2
